Gene set: Pouchitis
Species: Homo sapiens
Database: Harmonizome dataset HuGE Navigator Gene-Phenotype Associations
Description: Acute INFLAMMATION in the INTESTINAL MUCOSA of the continent ileal reservoir (or pouch) in patients who have undergone ILEOSTOMY and restorative proctocolectomy (PROCTOCOLECTOMY, RESTORATIVE). (Experimental Factor Ontology, EFO_0003921)
Set type: phenotype
Association: gene-phenotype associations by automated GWAS curation
Measurement: genetic association by text-mining

Genes (12):
NCF4, NOD2, TNFSF15, TLR4, TNF, DAGLB, NOX3, PTGER4, CD14, IRAK3, TLR9, IL1RN
